Organism: Caenorhabditis elegans
Source: WormEnrichr library GO Biological Process AutoRIF
Set type: genes linked to the term through PubMed papers that mention both

Genes (22):
- abcf-3 (ABC transporter domain-containing protein)
- age-1 (Phosphatidylinositol 3-kinase age-1)
- ash-2 (B30.2/SPRY domain-containing protein;Set1/Ash2 histone methyltransferase complex subunit ash-2)
- brc-1 (Breast cancer type 1 susceptibility protein homolog;RING-type E3 ubiquitin transferase BRCA1)
- casy-1 (Calsyntenin C-terminal domain-containing protein;Secreted calsyntenin-1)
- ced-9 (Apoptosis regulator ced-9)
- daf-16 (Forkhead box protein O)
- daf-2 (Insulin-like receptor subunit beta;Protein kinase domain-containing protein;receptor protein-tyrosine kinase)
- egl-1 (Programmed cell death activator egl-1)
- gcn-1 (TOG domain-containing protein)
- gur-3 (Gustatory receptor family protein 3)
- hrde-1 (Argonaute protein hrde-1)
- hsp-16.2 (Heat shock protein hsp-16.2;SHSP domain-containing protein)
- jun-1 (BZIP domain-containing protein;Transcription factor jun-1)
- lite-1 (High-energy light unresponsive protein 1)
- mec-4 (Degenerin mec-4)
- odr-10 (Serpentine receptor class r-10)
- prdx-2 (Peroxiredoxin prdx-2)
- seb-3 (G_PROTEIN_RECEP_F2_4 domain-containing protein)
- skn-1 (BZIP domain-containing protein;Protein skinhead-1)
- Y94H6A.7 (Low molecular weight phosphotyrosine protein phosphatase)
- ztf-8 (C2H2-type domain-containing protein)

Set: cellular response to radiation (GO:0071478)
